Organism: Saccharomyces cerevisiae S288C
Source: Alliance of Genome Resources disease annotations
Evidence codes: IEA electronic annotation

Associated genes (7):
- CTA1 (catalase A): marker via orthology, IEA based on CAT (Hsa)
- CTT1 (catalase T): marker via orthology, IEA based on CAT (Hsa)
- GAT1 (Gat1p): marker via orthology, IEA based on Gata3 (Rno)
- GZF3 (Gzf3p): marker via orthology, IEA based on Gata3 (Rno)
- HSP60 (chaperone ATPase HSP60): marker via orthology, IEA based on HSPD1 (Hsa)
- PRE3 (proteasome core particle subunit beta 1): implicated via orthology, IEA based on PSMB9 (Hsa)
- PTP1 (tyrosine protein phosphatase PTP1): implicated via orthology, IEA based on PTPN22 (Hsa)

Disease: autoimmune thyroiditis
An autoimmune disease of endocrine system that involves inflammation located in thyroid gland caused by the immune system reacting against its own tissues.
Identifier: DOID:7188
Synonyms: lymphocytic thyroiditis; lymphomatous thyroiditis
Parent terms: is a autoimmune disease of endocrine system; is a thyroiditis
